GO term: regulation of dopamine uptake involved in synaptic transmission
Species: Rattus norvegicus
Database: Gene Ontology annotations
Description: Any process that modulates the frequency, rate or extent of the directed movement of the catecholamine neurotransmitter dopamine into a cell.
Identifier: GO:0051584
Synonyms: regulation of dopamine import involved in synaptic transmission
Parent terms: is a regulation of neurotransmitter uptake
Regulates: regulates dopamine uptake involved in synaptic transmission
Child terms with annotated genes: negative regulation of dopamine uptake involved in synaptic transmission (1); positive regulation of dopamine uptake involved in synaptic transmission (3)
Aspect: biological process
Evidence codes: IEA electronic annotation; ISO sequence orthology; ISS sequence or structural similarity

Genes annotated directly (3):
- Gdnf (glial cell derived neurotrophic factor): involved in, ISS; ISO
- Tor1a (torsin family 1, member A): involved in, ISS; IEA; ISO
- Drd2 (dopamine receptor D2): acts upstream of or within, ISO

Further genes annotated to more specific terms (3):
Snca Nat8l Rab3b
